BL8332 (C1orf55)
Homo sapiens, Harmonizome dataset NURSA Protein Complexes

Set type: protein complex
Association: protein-protein complex associations by identification of protein in complex recovered using IP-MS
Measurement: protein complex by immuno-precipitation followed by mass spectrometry

Genes (313):
ABCF2, ABCF3, ACTB, ACTG1, AHNAK, AHSA1, AIMP2, AIP, ALDOA, ALYREF, ANXA2, ANXA7, ARF3, ARFGAP1, ARHGEF2, ATXN10, BUB3, CACYBP, CAD, CAPG, CAPZB, CAVIN1, CCAR2, CCDC137, CCDC152,
CCDC88C, CCT2, CCT3, CCT4, CCT5, CCT7, CDC5L, CDK3, CDK9, CEP55, CEP97, CHLSN, CHTOP, CIZ1, CKAP5, CLASP1, CLASP2, CLINT1, CNOT10, CNOT11, CNOT7, CNOT9, COPS3, COPZ1, CPSF6,
CTNND1, CUL2, CUL4A, CUL5, DARS1, DCD, DCTN1, DDB1, DDIT4, DDX17, DDX21, DDX3X, DHX9, DIAPH1, DIAPH3, DNAJA1, DNM2, DRG1, DYNC1H1, DYNC1I2, DYNC1LI1, DYNC1LI2, EBNA1BP2, ECT2, EEF1A1,
EEF1A2, EEF1B2, EEF1D, EEF1G, EIF2S1, EIF3G, EIF3I, EIF4A1, EIF4A3, EIF4E2, EIF4G1, ELOA, ELOB, ELP4, EPRS1, EXOSC10, EXOSC6, EXOSC7, EXOSC8, EXOSC9, FAM120A, FHL2, FHL3, FLNA, FLYWCH2,
FOXK1, G3BP2, GAPVD1, GATAD2A, GATAD2B, GCN1, GPN1, GTF2I, GTF3C5, H2AC7, HDAC1, HNRNPK, HNRNPM, HNRNPU, HRNR, HSP90AA1, HSP90AB1, HSP90B1, HSPA1A, HSPA1B, HSPA1L, HSPA2, HSPA5, HSPA6, HSPA8,
HSPB1, HSPBAP1, HSPBP1, HSPD1, HUWE1, IARS1, ILF2, ILF3, IMP4, INF2, IPO5, IPO9, IQGAP1, ITGAV, KARS1, KCTD20, KNSTRN, KPNA1, KPNA6, KPNB1, KTI12, LARS1, LMNA, LYZ, MAGED2,
MAP1A, MAP2K2, MAP7, MAP7D1, MARK2, MARS1, MATR3, MDN1, MEX3C, MTA2, MTA3, MTCL1, MTREX, NADK2, NDRG1, NELFB, NIBAN2, NMNAT1, NOL7, NOP2, NR3C1, NSUN2, NUCLEOLIN, NUDC, NUP93,
OXSR1, PABPC1, PABPC4, PARP1, PATL1, PCBP1, PCBP2, PCID2, PDCD4, PDCD6IP, PDE3A, PFKP, PHGDH, PLOD2, PLOD3, PNO1, POLDIP3, POLR1C, POLR3E, PPP1CC, PPP1R9B, PRKDC, PRPF19, PRPF6, PRRC2C,
PSMA5, PSMC2, PSMC5, PSMD2, PSME3, PSMG1, PTBP1, PUF60, PURB, RARS1, RASGRP2, RBBP7, RBM26, RBM27, RBM28, RFC2, RFC3, RFC4, RFC5, RIN1, RPA1, RPL10A, RPL11, RPL12, RPL13,
RPL14, RPL18, RPL19, RPL22, RPL23, RPL23A, RPL24, RPL27, RPL28, RPL3, RPL30, RPL31, RPL4, RPL5, RPL7, RPL8, RPLP0, RPLP2, RPS14, RPS16, RPS18, RPS19, RPS2, RPS20, RPS23,
RPS25, RPS3, RPS3A, RPS4X, RPS6, RPS7, RUVBL1, SART1, SDE2, SEC16A, SEPTIN9, SFPQ, SNRNP200, SPATS2, SPATS2L, SRP14, SRP9, SRPK3, SRRT, STAT5B, SUB1, SUGT1, SYNCRIP, TACC3, TBC1D15,
TCP1, TLN1, TNPO1, TRIM21, TRIM28, TRIP13, TTN, TUBA1B, TUBA1C, TUBA3E, TUBA4A, TUBB, TUBB2A, TUBB3, TUBB4B, TUBB6, TUBB7P, U2AF1, UBAP2L, UBC, UBE2Z, USO1, VAC14, VARS1, VIM,
WDR12, WDR18, WRNIP1, WTAP, XPO1, YBX1, YWHAB, YWHAE, YWHAG, YWHAH, YWHAZ, ZBTB1, ZFC3H1
